Organism: Mus musculus
Source: Gene Ontology annotations
Aspect: biological process
Evidence codes: IDA direct assay; IEA electronic annotation; ISO sequence orthology

Genes annotated directly (8):
- Nt5c3 (5'-nucleotidase, cytosolic III): involved in, ISO
- Upp1 (uridine phosphorylase 1): involved in, IDA PMID:7744869
- Upp2 (uridine phosphorylase 2): involved in, IEA; ISO PMID:12849978
- Cda (cytidine deaminase): involved in, ISO; IEA
- Upb1 (ureidopropionase, beta): involved in, IDA PMID:5472365
- Dpyd (dihydropyrimidine dehydrogenase): involved in, IDA PMID:5472365
- Nt5c (5',3'-nucleotidase, cytosolic): involved in, IDA PMID:10681516; IDA PMID:6301357
- Dpys (dihydropyrimidinase): involved in, IDA PMID:5472365

GO term: dCMP catabolic process
The chemical reactions and pathways resulting in the breakdown of dCMP, deoxycytidine monophosphate.
Identifier: GO:0006249
Synonyms: dCMP breakdown; dCMP catabolism; dCMP degradation
Parent terms: is a pyrimidine deoxyribonucleoside monophosphate catabolic process; is a pyrimidine deoxyribonucleotide catabolic process; is a dCMP metabolic process
